Set: GOBP_LEUKOCYTE_MIGRATION
Species: Mus musculus
Database: MSigDB 2026.2.Mm, GO biological process
Description: leukocyte migration
Exact source: GO:0050900

Members (415):
Dpp4, Bdkrb1, Cd177, Prex1, Ripk3, Tbx21, Itgb2l, Cx3cr1, Thbs4, Cxcl12, Adora1, Pawr, Plg, Creb3, Cd200, S100a9, Dapk2, Adtrp, Bcr, S100a8, Ptk2b, Mpp1, Cxcr5, Nup85, Zp3,
Mcu, Jaml, Smpd3, Serpine1, Edn3, Rac1, Cd34, Icam1, Thy1, Cd81, Asb2, Tmem102, Prtn3, Hmgb1, Itga7, AI182371, Rock1, Gcnt1, Ccr2, Ifnb1, Tnfsf18, Wdr1, Defb25, Msn, Hsd3b7,
Ankrd22, S100a14, Ptger2, Emilin1, Gpsm3, Csf1r, Sirpb1b, Cxcl16, Cd200r1, Gpr35, Madcam1, Tcam1, Ccl7, Aoc3, Spp1, Golph3, Spn, Sele, Trp53, Adam17, Cxcl14, Ptn, Ccr3, Gdf15, Crtam,
H2bc1, Ccl3, Alox5, Wasl, Myd88, Crk, Ccn3, Ecm1, Icam2, C5ar2, P4hb, Epx, Pecam1, Dnm1l, F11r, Mapk3, C1qbp, Pdgfd, Thbs1, Fadd, Itgb3, Cxcl13, Lrch1, Tnfrsf18, Add2,
Ninj1, Ccl27a, C3, Cx3cl1, Il17b, Lrp12, Nkx2-3, Ccl26, Swap70, Xcl1, Itga9, Kitl, Dysf, Nbl1, Cyp4f13, Calca, Gm5849, Pdgfb, Ednrb, Cxcr3, App, Ptger3, Ppib, C3ar1, Dbh,
Ccl12, Il27ra, Nckap1l, Trem1, Tnfsf4, Trpv4, Mcoln2, Lgals3, F7, Ccl19, Slamf8, Itgb1, Nod2, Plec, Ppia, Gpr183, Dpep1, Ano6, Klrk1, Jam2, Ch25h, Plvap, Fam3d, Cd9, Lep,
Spns2, Ptgdr2, Trem3, Mmp14, Gnai1, Tnfaip6, Pycard, Fut9, Il12a, Trem2, Srp54a, Il17a, Eps8, Abl1, Ext1, Nedd9, Tnf, Axdnd1, Cyp19a1, Mmp2, Lyve1, Mmp9, Gas6, Cxadr, Ccr1,
Gpr25, Kit, Pikfyve, Rabgef1, Rpl13a, Oxsr1, St3gal4, C5ar1, Cd69, Trim55, Elane, Csf1, Il34, Spi1, Rac2, Cadm1, Wnk1, Crkl, Selenok, Jagn1, Prcd, Ccl21b, Itgb7, Il33, Dusp1,
Ppbp, Cd209e, Abr, Lypd10, Slc8b1, Aire, Capn1, Fut4, Rin3, Gp2, Padi2, Rarres2, Pgf, Itga3, Pde4b, Mtus1, Adora3, Apod, Cd24a, Cd209c, Gpr15, Trpm2, Il4, Ascl2, P2ry12,
Pde4d, Ccl20, Chst2, Vegfa, Gpr15lg, Coro1a, Perp, Cxcr2, Chst4, Ager, Tnfsf11, Cxcl9, Lypd11, Hoxa7, Il23a, Ffar2, Grem1, Cxcl15, Cxcl3, Tgfb2, Syk, Ifng, Mapk1, Ccl28, Nlrp12,
Tafa4, Tgfb1, F2rl1, S1pr1, Itgb2, Mstn, Ednra, Ptger4, Ptk2, Itga2b, Scg2, Zfp580, Cd47, Med23, Cmtm4, Ccl2, Gba1, Cd300a, Cxcl17, Tlr2, Gbf1, Calr, Fpr2, Ccdc92, Sell,
Ctsg, Umod, Rps19, B4galt1, Ptprj, Cxcl10, Myo1g, Mospd2, Ccl4, Cyp7b1, Cd74, Ccl11, Anxa1, Csf3r, Il17rc, Mst1, Ripor2, Fer, Cxcr1, Flt1, Tacr1, Akirin1, Ccr7, Mif, Tnfrsf14,
Podxl, Slit2, Gpr18, Vegfd, Adam8, Coro1c, Cxcl5, Msmp, Arhgef5, Slc12a2, Ccr1l1, Mia3, Lgals9, Stap1, Myo9b, Ccl21a, Selp, Ror2, Vegfb, Akt1, Lgmn, Artn, Emp2, Il1a, Il1b,
Pla2g7, Dsg4, Stk10, Selplg, Itga2, Itgal, Cxcl1, Pf4, Ggt5, Abl2, Edn2, Podxl2, Rhoa, Mmp28, Hc, Retnlg, Gata3, P2rx4, Dock8, Slamf9, Cdc42, Sirpa, Fcer1g, Ccl5, Ptpro,
Il17ra, Prkca, Bst1, Aif1, Cklf, Itgam, Ccl24, Ptafr, Vav1, Cd209a, Stk39, Cnr2, Foxj1, Cd99l2, Gcsam, Ccl8, Cmklr1, Stat5b, Aimp1, Sirpb1c, Vegfc, Jam3, Ccl1, Mrgprb2, Pik3ca,
Lyst, Cxcl2, Enpp1, Fut7, Kcnn4, Itga4, Wnt5a, Itga1, Myo1f, Adam10, Sirpb1a, Sbds, Mdk, Ptpn22, Irak4, Plcb1, Rtn4, Camk1d, Slamf1, Chga, Il1r1, Vcam1, Bsg, Ccl25, Itga6,
Ccr6, Lyn, Gp1ba, Tnfsf14, Edn1, Ada, Slc37a4, Tirap, Lbp, Abcc1, Fcgr3, Vav3, Il16, Ccl22, Trpm4
